# MP_DECREASED_INFERIOR_COLLICULUS_SIZE

Organism: Mus musculus
Source: MSigDB 2026.2.Mm, Mammalian Phenotype Ontology

decreased size of the paired inferior eminence of the mesencephalic tectum

Members (9):
En1 En2 Fgf17 Fgfr1 Foxb1 Kat6b Mid1 Otx1 Pax5

Exact source: MP:0009038
